Organism: Homo sapiens
Source: Enrichr library Rare Diseases AutoRIF Gene Lists
Set type: genes associated with a disease
Resource: https://amp.pharm.mssm.edu/geneshot/

Genes (48):
ABCC8, AGT, AGXT, ATM, BORA, CBL, CBLIF, CIC, COIL, CTNS, DICER1, DROSHA, EGF, EGFR, FAP, FGF23, GCA, GGN, GPT, GRHPR, HAO1, HAO2, HDAC4, HOGA1, IL10,
LCT, MAK, MIP, MSC, PAX2, PKD2, PKHD1, PNP, POLE, PSAT1, PTH, PTS, RELA, REN, RET, RPE, SCD, SLC26A6, SOS2, SRI, STRADA, UBC, UOX

Gene set: Primary hyperoxaluria type 1
